Organism: Homo sapiens
Source: Gene Ontology annotations
Aspect: molecular function
Further genes annotated only to more specific terms: 479
Evidence codes: EXP inferred from experiment; IBA biological aspect of ancestor; IDA direct assay; IEA electronic annotation; IKR key residues; IMP mutant phenotype; ISS sequence or structural similarity; NAS non-traceable author statement; TAS traceable author statement

Genes annotated directly (71):
- ADAMTS4 (ADAM metallopeptidase with thrombospondin type 1 motif 4): enables, TAS PMID:10751421; IDA PMID:23845380
- IMMP2L: enables, IEA; ISS PMID:15814844
- USP1: enables, EXP PMID:16531995
- KLK12: enables, IDA (has input CCN1; has input CCN2; has input CCN3; has input CCN4; has input CCN5) PMID:21628462
- MASP2 (MBL associated serine protease 2): enables, IDA PMID:10946292; IDA PMID:12538697
- SEC11A: enables, IEA; IBA
- UCHL3 (ubiquitin C-terminal hydrolase L3): enables, IDA PMID:21762696
- KLK7: enables, IMP (has input CAMP; occurs in keratinocyte; occurs in zone of skin) PMID:17012259
- PREPL (prolyl endopeptidase like): enables, IMP PMID:28726805; ISS; IBA; IEA
- SEC11C: enables, IEA; IBA
- CASP3 (caspase 3): enables, IDA (has input GATA1; part of positive regulation of apoptotic process; has input PARP1) PMID:17167422; IDA (has input PTGES3) PMID:19740745; IDA PMID:9353287; IEA
- MASP1 (MBL associated serine protease 1): enables, IDA PMID:10946292; IDA PMID:12538697
- REN (renin): enables, IDA PMID:12045255
- FAP (fibroblast activation protein alpha): enables, IDA PMID:10455171; IDA PMID:9688278; IEA
- CASP8 (caspase 8): enables, IMP (happens during positive regulation of macrophage differentiation; has input CFLAR; has input RIPK1; has input RIPK1) PMID:17047155; IDA (has input PTGES3) PMID:19740745; IEA
- CTSG (cathepsin G): enables, IDA PMID:11907569; TAS
- CASP7 (caspase 7): enables, IDA (has input PTGES3) PMID:19740745
- AZU1 (azurocidin 1): enables, IDA (has input IGFBP1; has input IGFBP2; has input IGFBP4) PMID:21550830
- KLK5: enables, TAS PMID:10608802; IMP (has input CAMP; occurs in keratinocyte; occurs in zone of skin) PMID:17012259
- CLPP: enables, TAS PMID:8543061
- PCSK7 (proprotein convertase subtilisin/kexin type 7): enables, IDA PMID:15606899
- CELA3B (chymotrypsin like elastase 3B): enables, TAS PMID:2460440
- LGMN (legumain): enables, IDA PMID:136644; IEA
- PARK7 (Parkinsonism associated deglycase): enables, IDA PMID:20304780
- CAPN11 (calpain 11): enables, TAS PMID:10409436
- LAP3 (leucine aminopeptidase 3): enables, IBA; IEA
- CTSD (cathepsin D): enables, IDA (has input APOE) PMID:16997486; IMP PMID:17188016; IEA
- CTSS (cathepsin S): enables, TAS; IEA
- MMP9 (matrix metallopeptidase 9): enables, IDA PMID:23845380; IEA
- FOLH1 (folate hydrolase 1): enables, NAS PMID:9375657; IEA
- HABP2 (hyaluronan binding protein 2): enables, IDA PMID:11217080; IEA
- LTA4H (leukotriene A4 hydrolase): enables, TAS PMID:1881903
- MMP1 (matrix metallopeptidase 1): enables, IDA PMID:23845380
- ADAM17 (ADAM metallopeptidase domain 17): enables, TAS (has input TNF; has output TNF) PMID:24966471
- BACE1 (beta-secretase 1): enables, IDA PMID:8562317; IEA
- PSMB11 (proteasome subunit beta 11): enables, IDA PMID:17540904
- ACE (angiotensin I converting enzyme): enables, IDA (has input APP; part of amyloid-beta metabolic process) PMID:11604391; IDA (has input APP; part of amyloid-beta metabolic process) PMID:16154999; IDA (has input UniProtKB:P69905-PRO_0000455882; part of peptide catabolic process; positively regulates cannabinoid signaling pathway) PMID:18077343; IEA
- MALT1 (MALT1 paracaspase): enables, IDA PMID:18223652
- USP25: enables, TAS PMID:10644437
- CTSE (cathepsin E): enables, IDA (has input APOE) PMID:16997486
- FURIN (furin, paired basic amino acid cleaving enzyme): enables, IDA PMID:10526337; IDA PMID:15082773; IDA PMID:15606899; IDA (has input HJV) PMID:17938254
- PGPEP1 (pyroglutamyl-peptidase I): enables, IBA; IEA
- TPP1: enables, IMP PMID:9295267
- NAALADL1 (N-acetylated alpha-linked acidic dipeptidase like 1): enables, NAS PMID:9388249
- HM13 (histocompatibility minor 13): enables, IDA PMID:14741365
- MMP3 (matrix metallopeptidase 3): enables, IDA PMID:23845380
- TMPRSS5 (transmembrane serine protease 5): enables, IMP PMID:17918732
- LACTB (lactamase beta): enables, IDA PMID:28329758; IBA
- ADAMTS5 (ADAM metallopeptidase with thrombospondin type 1 motif 5): enables, IDA PMID:23845380
- CTRC (chymotrypsin C): enables, IDA PMID:8635596; TAS PMID:8635596
- PSMB5 (proteasome 20S subunit beta 5): enables, IDA PMID:17540904; IEA
- CTSB (cathepsin B): enables, IDA PMID:7890620; IEA
- NAPSA: enables, IDA PMID:18216060
- PCSK5 (proprotein convertase subtilisin/kexin type 5): enables, IDA PMID:15606899
- CASP9 (caspase 9): enables, IDA (has input PTGES3) PMID:19740745; IEA
- HPN (hepsin): enables, IDA PMID:16908524; IDA PMID:19843851
- TMPRSS11D (transmembrane serine protease 11D): enables, TAS PMID:9565616; IEA
- CFAP44 (cilia and flagella associated protein 44): enables, IDA PMID:28887034; IBA
- CAPN3 (calpain 3): enables, IDA PMID:23707407; IDA PMID:9642272
- MMP8 (matrix metallopeptidase 8): enables, IDA PMID:23845380
- HTRA2: enables, IDA PMID:11604410; IDA (has input ACTA1; has input TUBA1A; has input TUBB; has input UniProtKB:A0A183YE00; has input TUBB6) PMID:17266347; IDA (has input UniProtKB:Q60855) PMID:20125124; IMP (has input MUL1; part of cellular response to oxidative stress) PMID:24709290; 1 more
- SPG7: enables, TAS PMID:9635427
- BMP1 (bone morphogenetic protein 1): enables, IDA PMID:12393877; IDA PMID:16824737; TAS PMID:8553073
- CAPN1 (calpain 1): enables, IDA PMID:23707407
- SEC11B: enables, IEA; IBA
- CTSH (cathepsin H): enables, IDA PMID:18216060
- LONP2: enables, IDA (has input ACOX1) PMID:18281296; IBA
- PEPD: enables, IBA; IEA
- UNC5CL (unc-5 family C-terminal like): enables, IDA PMID:22158417
- ELANE (elastase, neutrophil expressed): enables, IDA PMID:11907569; IDA PMID:20421939
- BAP1 (BRCA1 associated deubiquitinase 1): enables, NAS PMID:9528852

Genes annotated directly: enables, IBA (4):
CIROP, LMLN, NPEPL1, PGPEP1L

Genes annotated directly: enables, IEA (58):
ACR, ADAMTS13, ADAMTS2, ADAMTS20, ADAMTS9, AMZ1, AMZ2, ASTL, BLMH, BRCC3, CAPN2, CASP14, CNDP2, COPS5, CPA3, CPA5, CTRL, CTSK, DCD, DESI1, DESI2, DPEP3, DPP7, EIF3F, EIF3H,
ENPEP, ERAP1, ESPL1, F12, F2, F9, HGFAC, KLK6, KLK8, LTF, MME, MMP12, MMP13, MMP2, MMP7, MPND, MYSM1, NAALAD2, NCSTN, NLN, PIGK, PREP, PRSS12, PRSS29P, PSEN1,
PSMD14, RHBDD1, STAMBP, STAMBPL1, TPSAB1, TPSB2, TPSD1, ZMPSTE24

Shown not to apply (3):
- COPS6 (COP9 signalosome subunit 6): enables, IKR PMID:17559875
- PRPF8 (pre-mRNA processing factor 8): enables, IKR PMID:17559875
- PSMD7 (proteasome 26S subunit, non-ATPase 7): enables, IKR PMID:17559875

Complexes and other annotated entities (5):
- PA28-alphabeta single-capped 20S proteasome complex: enables, NAS PMID:37508510
- PA28-gamma double-capped 20S proteasome complex: enables, NAS PMID:37508510
- PA28-gamma single-capped 20S proteasome complex: enables, NAS PMID:37508510
- Tryptase alpha/beta-1 complex: enables, IDA PMID:29661938
- Tryptase beta-2 complex: enables, IDA PMID:15567416

GO term: peptidase activity
Catalysis of the hydrolysis of a peptide bond. A peptide bond is a covalent bond formed when the carbon atom from the carboxyl group of one amino acid shares electrons with the nitrogen atom from the amino group of a second amino acid.
Identifier: GO:0008233
Synonyms: hydrolase, acting on peptide bonds; peptide hydrolase activity; protease activity
Parent terms: is a hydrolase activity; is a catalytic activity, acting on a protein
Child terms with annotated genes: endopeptidase activity (410); ATP-dependent peptidase activity (7); cysteine-type peptidase activity (187); serine-type peptidase activity (197); metallopeptidase activity (182); exopeptidase activity (104); omega peptidase activity (15); ubiquitin-like protein peptidase activity (128); aspartic-type peptidase activity (39); glutamic-type peptidase activity (1); threonine-type peptidase activity (19)
